nuclear import signal receptor activity
Homo sapiens, Gene Ontology annotations

Combining with a nuclear import signal (NIS) on a cargo to be transported, to mediate transport of the cargo through the nuclear pore, from the cytoplasm to the nuclear lumen. The cargo can be either a RNA or a protein.

Identifier: GO:0061608
Parent terms: is a nucleocytoplasmic carrier activity
Aspect: molecular function
Evidence codes: IBA biological aspect of ancestor; IDA direct assay; IEA electronic annotation; ISS sequence or structural similarity; TAS traceable author statement

Genes annotated directly (11):
- HIKESHI (heat shock protein nuclear import factor hikeshi): enables, IDA PMID:22541429; IBA
- IPO4 (importin 4): enables, IDA (has input VDR) PMID:16207705; IDA (has input TNP2) PMID:17682055; IDA (has input UniProtKB:P62805; part of protein import into nucleus) PMID:30177573; IDA (has input UniProtKB:P68431; part of protein import into nucleus) PMID:30177573; 2 more
- IPO5 (importin 5): enables, IDA (part of cytoplasmic pattern recognition receptor signaling pathway; part of protein import into nucleus; occurs in nuclear membrane; directly positively regulates DNA-binding transcription factor activity) PMID:31340999; IDA (part of protein import into nucleus; occurs in nuclear membrane; has input IRF3; directly positively regulates DNA-binding transcription factor activity) PMID:31340999; ISS; IBA; 1 more
- IPO9 (importin 9): enables, IDA PMID:11823430; IDA PMID:30855230; IDA PMID:34711951; IBA
- KPNA1 (karyopherin subunit alpha 1): enables, IDA (has input OGT) PMID:27713473; IDA PMID:7892216; IEA; IBA
- KPNA2 (karyopherin subunit alpha 2): enables, IDA (has input KPNA2) PMID:17324944; IDA (has input KAT8) PMID:28991411; IDA (part of protein import into nucleus; directly positively regulates DNA-binding transcription factor activity) PMID:32290222; IDA (directly positively regulates DNA-binding transcription factor activity) PMID:32290222; 2 more
- KPNA4 (karyopherin subunit alpha 4): enables, IDA (has input TGM2; directly positively regulates histone serotonyltransferase activity; directly positively regulates histone dopaminyltransferase activity) PMID:10100610; IDA (has input MRTFA; part of protein import into nucleus) PMID:20818336; IEA; IBA
- KPNB1 (karyopherin subunit beta 1): enables, IDA (part of NLS-bearing protein import into nucleus; has input SREBF2) PMID:14645851; IDA (part of NLS-bearing protein import into nucleus; directly positively regulates histone H4K16 acetyltransferase activity) PMID:14645851; IDA (part of NLS-bearing protein import into nucleus; directly positively regulates peptide lactyltransferase (ATP-dependent) activity) PMID:14645851; IDA (has input MRTFA; part of protein import into nucleus) PMID:20818336; 6 more
- SNUPN (snurportin 1): enables, IEA
- TMCO6 (transmembrane and coiled-coil domains 6): enables, IEA
- TNPO3 (transportin 3): enables, TAS PMID:10366588; IBA

Genes annotated directly: enables, IEA; IBA (4):
- KPNA7 (karyopherin subunit alpha 7)
- KPNA6 (karyopherin subunit alpha 6)
- KPNA5 (karyopherin subunit alpha 5)
- KPNA3 (karyopherin subunit alpha 3)

Genes annotated directly: enables, IBA (8):
TNPO2 IPO8 IPO13 TNPO1 NUTF2 IPO11 IPO7 RANBP6

Complexes and other annotated entities (2):
- Importin complex, Snurportin variant: enables, IDA PMID:9670026
- Importin complex, KPNA4 variant: enables, IDA PMID:20818336
